# neuroblast proliferation

Organism: Canis lupus familiaris
Source: Gene Ontology annotations
Aspect: biological process
Evidence codes: IEA electronic annotation

The expansion of a neuroblast population by cell division. A neuroblast is any cell that will divide and give rise to a neuron.

Genes annotated directly (3):
- EML1 (EMAP like 1): involved in, IEA
- KCNA1 (potassium voltage-gated channel subfamily A member 1): involved in, IEA
- RACGAP1 (Rac GTPase activating protein 1): involved in, IEA

Further genes annotated to more specific terms (6):
AKNA, ARHGEF2, DCT, DOCK7, NUMBL, RAB10

Identifier: GO:0007405
Parent terms: is a neural precursor cell proliferation; part of generation of neurons
Child terms with annotated genes: neuroblast division (6)
